microRNA set: WNT7B
Species: Homo sapiens
Database: miEAA, miRTarBase mature

microRNAs (77):
- hsa-miR-1273h-5p
- hsa-miR-6815-5p
- hsa-miR-1468-3p
- hsa-miR-873-5p
- hsa-miR-6871-5p
- hsa-miR-23b-5p
- hsa-miR-548g-5p
- hsa-miR-335-5p
- hsa-miR-4736
- hsa-miR-4747-5p
- hsa-miR-6858-5p
- hsa-miR-6886-5p
- hsa-miR-6865-5p
- hsa-miR-378a-5p
- hsa-miR-640
- hsa-miR-23a-5p
- hsa-miR-150-5p
- hsa-miR-4763-3p
- hsa-miR-4713-5p
- hsa-miR-6821-3p
- hsa-miR-6893-5p
- hsa-miR-6790-3p
- hsa-miR-4689
- hsa-miR-6849-5p
- hsa-miR-7854-3p
- hsa-miR-548aw
- hsa-miR-4685-5p
- hsa-miR-6837-5p
- hsa-miR-3681-5p
- hsa-miR-3714
- hsa-miR-4728-5p
- hsa-miR-6799-5p
- hsa-miR-3689d
- hsa-miR-7113-5p
- hsa-miR-7150
- hsa-miR-6785-5p
- hsa-miR-1207-5p
- hsa-miR-2116-3p
- hsa-miR-30b-3p
- hsa-miR-125a-3p
- hsa-miR-4764-5p
- hsa-miR-6843-3p
- hsa-miR-6883-5p
- hsa-miR-6851-5p
- hsa-miR-4710
- hsa-miR-4632-3p
- hsa-miR-764
- hsa-miR-4433b-3p
- hsa-miR-3150b-3p
- hsa-miR-4722-5p
- hsa-miR-532-3p
- hsa-miR-6134
- hsa-miR-548x-5p
- hsa-miR-6780a-5p
- hsa-miR-6779-5p
- hsa-miR-19b-3p
- hsa-miR-3689b-3p
- hsa-miR-1228-3p
- hsa-miR-6808-5p
- hsa-miR-6848-3p
- hsa-miR-548f-5p
- hsa-miR-4698
- hsa-miR-149-3p
- hsa-miR-3934-5p
- hsa-miR-548aj-5p
- hsa-miR-4784
- hsa-miR-765
- hsa-miR-5196-5p
- hsa-miR-3689c
- hsa-miR-7106-5p
- hsa-miR-6879-5p
- hsa-miR-6747-3p
- hsa-miR-9500
- hsa-miR-940
- hsa-miR-19a-3p
- hsa-miR-3691-5p
- hsa-miR-3689a-3p
